Organism: Homo sapiens
Source: DisGeNET, all sources
Class: Disease or Syndrome

Score 0.3 or more (1):
IFNA2

Score below 0.1, mostly text-mined (29):
IFN1@, SMOC1, ALB, PRDM1, CCR5, DDX3X, EDA, IFNB1, LRP1, PTPN11, RNASEL, RPLP1, HSP90B1, EIF2AK3, C1D, IVNS1ABP, ERVW-1, FOXP3, RETREG1, ERVK-6, TRIM56, PYM1, MALAT1, MIR17, MIR203A,
MIR29A, MIR30E, ERVK-20, ERVK-32

Disease: Flavivirus Infections
UMLS: C0206608
